Organism: Homo sapiens
Source: MSigDB 2026.2.Hs, BioCarta pathways

Members (11):
- HDAC1 (histone deacetylase 1)
- HDAC4 (histone deacetylase 4)
- HDAC6 (histone deacetylase 6)
- HDAC9 (histone deacetylase 9)
- MDM2 (MDM2 proto-oncogene)
- PIAS1 (protein inhibitor of activated STAT 1)
- PIAS2 (protein inhibitor of activated STAT 2)
- RAN (RAN, member RAS oncogene family)
- RANBP2 (RAN binding protein 2)
- RANGAP1 (Ran GTPase activating protein 1)
- SUMO1 (small ubiquitin like modifier 1)

Gene set: BIOCARTA_RANBP2_PATHWAY
Sumoylation by RanBP2 Regulates Transcriptional Repression
